Organism: Saccharomyces cerevisiae
Source: YeastCyc, ConsensusPathDB

Genes (10):
- BTS1 (farnesyltranstransferase)
- ERG10 (acetyl-CoA C-acetyltransferase)
- ERG12 (mevalonate kinase)
- ERG13 (hydroxymethylglutaryl-CoA synthase)
- ERG20 (bifunctional (2E,6E)-farnesyl diphosphate synthase/dimethylallyltranstransferase)
- ERG8 (phosphomevalonate kinase)
- HMG1 (hydroxymethylglutaryl-CoA reductase (NADPH) HMG1)
- HMG2 (hydroxymethylglutaryl-CoA reductase (NADPH) HMG2)
- IDI1 (isopentenyl-diphosphate delta-isomerase IDI1)
- MVD1 (diphosphomevalonate decarboxylase MVD1)

Pathway: superpathway of geranylgeranyldiphosphate biosynthesis I (via mevalonate)
